# MP:0000133 abnormal long bone metaphysis morphology

Organism: Mus musculus
Source: Enrichr library MGI Mammalian Phenotype 2017
Set type: genes associated with a phenotype

Genes (33):
Acp5, Alpl, Bgn, Cav1, Col11a1, Col2a1, Cyp27b1, Dmp1, Fgf23, Fgfr3, Fos, Galc, Hapln1, Hspg2, Inpp5d, Itgb2, Lrrk1, Ltbp3, Mitf, Phex, Pthlh, Ptprc, Recql4, Sfrp4, Spp1,
Slc37a4, Smpd3, Snx10, Sumf1, Thra, Tnfsf11, Traf6, Vdr
